Set: Outer acrosomal membrane
Species: Homo sapiens
Database: Enrichr library Jensen COMPARTMENTS
Set type: proteins located in a subcellular compartment
Resource: http://compartments.jensenlab.org/

Genes (63):
ABCB9, ACR, ACRBP, ACRV1, ADCY10, ANXA11, BANF1, C4B, CALM1, CALM2, CALM3, CAST, CBR1, CD46, CD55, CDC42EP3, CPLX2, CYP51A1, DSE, EQTN, ESPN, EXT1, EXT2, GNAO1, GNAZ,
GOPC, GRIK1, INPP5J, IZUMO1, KCNMA1, MFGE8, NAGA, NAPA, P4HTM, PAEP, PLCB1, PPY, PSMD8, PYY, RAB3A, SHKBP1, SLC17A6, SNAP23, SNAR-F, SPACA1, SPACA3, SPAM1, SPESP1, SPINK2, STX1B,
STX3, STXBP1, SYT6, TEKT3, UBA1, UNC13B, USF1, VAMP3, VAPA, VEZT, ZP2, ZP3, ZPBP
